Organism: Saccharomyces cerevisiae
Source: ChIP-Atlas target genes
Method: ChIP-seq peaks within 1 kb of the transcription start site, averaged over public experiments; at most 1,000 genes are listed

Genes ranked by mean peak score (761):
YCR108C, YOL166W-A, YNR077C, YFL068W, YER190C-B, YML133C, YHR218W, YBL111C, YHL049C, YER189W, YPR202W, YFL064C, YGK3, RPL25, RPL23A, RPL33A, YRF1-8, YRF1-5, YRF1-1, YLR162W, YLR161W, YLR159W, YLR156W, RRT15, YLR462W,
YEL075C, YRF1-7, YRF1-6, YRF1-3, RPL30, RPL24A, RPS16A, RPL13B, BBC1, RPL2B, YLR159C-A, YLR157C-C, YLR156C-A, YLR154C-H, YPR158C-C, YPR137C-A, YPL257W-B, YPL257W-A, YOL103W-B, YOL103W-A, YML040W, YML039W, YLR256W-A, YLR227W-A, YLR157C-B,
YLR157C-A, YJR027W, YJR026W, YGR038C-A, YGR027W-A, YER138C, YER137C-A, YDR365W-A, YDR261C-D, YDR261C-C, YAR010C, SET4, PRP8, GAC1, YGR067C, TCP1, CCT6, SFT1, RPL14A, TOS4, RPL37A, YLL066W-B, RPS8B, AST2, YNL162W-A,
RPL42A, RIA1, RPL18A, RPS11B, FMP23, NPL3, CYM1, YGR117C, RPS23A, YBL028C, RPL19B, YMR242W-A, RPL20A, YGL039W, MIT1, RPS0B, FRE8, RPL35A, RPL33B, ASI1, FBP1, RPS2, MON1, SLX8, RPL40A,
RPL23B, MLP2, PHO23, SIS2, AIM29, UBC9, UBC5, TGL2, YML6, RPS17A, NUP192, MTO1, ADE57, TIM13, TEM1, RPS1B, YOR292C, RPS10A, EMG1, YER138W-A, PBI1, TIM10, UBC8, UBC12, SPT7,
ACT1, CTS1, RPL32, ROX3, SDH9, SUA5, SPO74, RPL24B, VPS73, RPL28, RPL27A, PRE1, RPS11A, YIL102C, RPS6B, RPS6A, KEX1, ARO8, JJJ2, YGR174W-A, CBP4, YOR131C, GIP3, RPL19A, AAC3,
RPL16A, RPL13A, CSM2, RPL2A, APC11, YJR146W, RPS4A, HMS2, PRM8, ERV14, TDA3, HSP10, UBP9, TRM12, GIS4, ACO2, GAG1, YLR406C-A, RPS21B, RPL31B, MNT3, LCB3, RPL6A, RPS16B, PAN1,
YGL188C-A, RPS26A, COX4, RPS24A, YMR247W-A, RKR1, ACC1, SSM4, ERV15, ZTA1, YML082W, MTC7, MCM3, HYP2, VMA22, MED6, FYV4, EST3, APS3, VID28, SNL1, BAR1, RPS4B, RPL16B, MNL1,
EDC2, RPS23B, NAT3, GCN20, TPC1, RRP46, TRS120, SIZ1, ADE8, TEN1, RPS27B, MCD4, ECM12, YOR192C-C, PGM2, PGM1, VHR1, STE14, RGI2, ZRT2, SEM1, RPS5, ZAP1, TIM54, RPL20B,
PTR3, CDC14, VMA6, RPS18B, RPL6B, GUP2, COA2, RTA1, RPS0A, YDL007C-A, RPT2, YOL038C-A, RPS15, RPP2A, YIL092W, RSM25, RPS19B, YBL071C-B, RPS8A, KTI11, RPL12B, RPL17B, ATG27, YOR192C-B, YDR034C-D,
RBP95, RPL34A, HMF1, PDS5, YDR034C-C, RXT3, RPL31A, YNL018C, UBC11, RPS24B, RPL43A, PUF2, PUB1, SER1, RPS30B, FYV12, EMP24, RPL34B, RPL12A, MMF1, NUP2, INP2, YVC1, TCB1, RPL8A,
RPL7A, TSR4, RPS10B, OST5, MTC3, PRX1, KIP1, RPA135, LEU2, IMD2, UGA4, PEX2, OPT1, CBP1, FAP1, YKL068W-A, HFI1, BBP1, ACO1, CTI6, EOS1, MIM1, MDM38, LAG2, REC8,
HAA1, YFR018C, UTP6, RPS18A, RPL42B, RPL36A, FLR1, FAB1, CHS7, EXG1, CYR1, CTK2, YOR289W, YKU80, RPC17, PSH1, MET17, YDR261W-A, PPE1, YLR326W, RPL38, YNL042W-B, PRK1, MSS1, MRPL3,
BOP3, BMT5, RAD3, SPO13, SLO1, ISC10, KAE1, YCS4, YKT6, PEX1, HIS2, YBL029W, YBL029C-A, RPS22A, RPL39, RAD7, MPP10, DCD1, YPL060C-A, YJL114W, YHL009W-B, YHL009W-A, YAP3, SCJ1, PMP3,
CLU1, TLD1, YGR109W-B, YGR109W-A, SGT2, CLB6, RPS9B, RPL21A, YDL124W, RPS14A, HNT1, CDC48, YKR041W, UTH1, UGO1, RPL27B, PPT1, ASN2, SLU7, SRP102, YKU70, RPS22B, MRPS35, RPS7A, RKI1,
YLR410W-B, YGR161W-B, YFL002W-A, YDR210W-B, YCL019W, SSO1, SPR2, SAS5, RAS1, PCL5, CRC1, MRM1, HIS3, DED1, URA4, NPR3, RPL35B, RPL17A, MIC19, DCV1, CRH1, YPL113C, YLR410W-A, YGR161W-A, YFL002W-B,
YCL020W, VPH2, SNQ2, SBA1, PEX25, MSH4, PLP2, MRI1, FSH3, DUR12, PRT1, PRE10, HOG1, CCW12, HYM1, UTR5, RPS9A, ATP25, DFM1, TAF12, RPS12, RPL1B, RPL1A, MRM2, YPR158W-A,
YOR142W-A, YOP1, YMR051C, YMR050C, YML045W-A, YGR161C-C, YER160C, YER159C-A, YDR316W-A, YDR098C-A, YBR012W-A, YJR028W, AST1, COG8, THI20, YPR137C-B, FPR1, YCL021W-A, YDR524C-B, SNA2, RBA50, ISA1, YDL022C-A, DIA3, YDL129W,
RPH1, CLB5, YNL054W-A, YRO2, RPS3, ALR1, YBR197C, YBR196C-B, YDR365W-B, YER034W, CDC26, YLR227W-B, RRP7, YSF3, THO2, SRV2, SKN1, YDR170W-A, SEC7, UTP22, RPL36B, PUT4, ISD11, YPR158W-B, YML045W,
YDR316W-B, MRPL10, YGR038C-B, RPL9A, GLC7, DFP3, THI4, SAT4, MGA1, YDR098C-B, PRY1, YJR056C, YOR032W-A, YJL028W, VPS53, SWS2, SSN8, RPS13, ARP10, AIM7, TIM9, RPI1, RHO3, YIL060W, SNP1,
ESF1, EFM3, SRF1, RPL41B, WTM2, RPS7B, YML054C-A, SEC11, DAL81, AIR1, FAS1, HST2, YMR230W-A, HAP4, YOR142W-B, YOR192C-A, YDR210W-A, IES6, GLY1, SRL1, ROT2, RIB1, OM14, HEK2, ENV9,
CRP1, CVM1, YJR029W, YHL015W-A, YGR161C-D, YGR027W-B, YBR012W-B, RPS20, DUR3, ATG16, TYW3, YNR071C, RSM26, HXT17, AIM25, YJL077W-B, PRY3, MRX18, RPT6, PRP6, IGD1, ALG13, UBC6, UBC4, DFR1,
YDR262W, YOR394C-A, SSB1, PTP1, GLN1, YGR161W-C, RPL22A, DPH6, CDC42, CAR1, MOT1, CPP2, YJL206C, NCE103, NCE101, BCL1, YNL034W, VTA1, TPO1, SWI6, BRE1, YLR297W, YHC1, ALD6, VOA1,
VMA21, YFR035C, YER158C, PHO4, BUR6, YNL054W-B, YML053C, HIT1, COG2, UTP14, HCM1, BUD31, VBA2, CRM1, YGL007C-A, PMA1, ANP1, RHB1, TIM21, RPS17B, RPL9B, RPL26B, ADA2, YPR063C, RPL10,
ROX1, PTA1, MRPS8, KCC4, ICS2, ERV46, ERP2, BUD20, AVT3, AIM36, AGP1, YPR158C-D, MDV1, LYS20, ARO5, SRB2, IMA1, SNX4, YLR154C-G, STS1, SQT1, SEN1, RPS26B, RPL5, RPL11A,
RAD16, PTP3, PRE2, GMC1, FMP48, CYC8, COX11, COM2, CTR3, ECM11, PMT4, MGM101, LOT5, IMA4, IMA3, HXT9, YNR014W, SMM1, PRE7, PHO91, MNT2, FUI1, DFG5, ADH4, VPS51,
TPM1, NIS1, IRS4, HIS4, HHF2, FDH1, CCS1, RPL21B, YER134C, GDI1, YGL235W, HAP2, YRM1, YOR072W-B, PUT7, YLR278C, YKL096C-B, TMA10, SRL3, SGO1, NMA1, LCB4, HMS1, HMG2, HMG1,
DSF1, CWP2, AIM9, ZEO1, INO4, EFT2, EFT1, ATO3, THP1, STF1, SDH5, RPP1B, POS5, PET127, ERP4, DSC2, COX20, SEC59, SWC3, RPL8B, DSE4, CLN1, CIN1, VPS71, THR4,
SGN1, RSC6, NTC20, NDJ1, MSC6, HEM15, GDS1, COX5A, CDC16, AMD2, ALE1, YHR054C, CUP1-2, CUP1-1, RPL3, PCL1, SOP4, RPS14B, PPA2, IPP1, HHT1, YOR387C, WSC4, VPS21, VHS3,
URA10, TRS23, SOR2, SOR1, OCA5, MNN11, MNN10, HXT1, GON7, FBA1, ATG36, ATG19, YOL155W-A, SES1, ATG31, SOK2, YLR030W, RPL15A, YIL001W, RPL14B, MIG1, KIN2, IOC2, YNL284C-B, YNL284C-A,
POR1, STE4, PIH1, MGM1, FKS1, KIN3, TVP18, AIM2, ABF2, RPS25B, RPS19A

Factor: SFP1 (zinc-coordinating transcription factor SFP1)
